Immune_Kong10_12genes_ImmPort_TNFFamilyMembers
Homo sapiens, GeneSigDB

ImmPort genelist of cytokines: TNF Family Members 40504

Tissue: Immune
Study organism: Human
Platform: N/A
Source paper: PMID 20460173, ImmPortTNFFamilyMembers1

Genes (12):
- TNFSF11 (TNF superfamily member 11)
- TNFSF9 (TNF superfamily member 9)
- TNFSF14 (TNF superfamily member 14)
- TNFSF13B (TNF superfamily member 13b)
- TNFSF13 (TNF superfamily member 13)
- TNFSF12 (TNF superfamily member 12)
- TNFSF18 (TNF superfamily member 18)
- TNFRSF11B (TNF receptor superfamily member 11b)
- TNFSF4 (TNF superfamily member 4)
- TNFSF15 (TNF superfamily member 15)
- TNFSF10 (TNF superfamily member 10)
- TNFSF8 (TNF superfamily member 8)
